GO0005540 hyaluronic acid binding
Mus musculus, miEAA, miRWalk GO mature

microRNAs (6):
- mmu-miR-136-5p
- mmu-miR-15a-5p
- mmu-miR-26a-5p
- mmu-miR-297a-5p
- mmu-miR-324-3p
- mmu-miR-9-5p
